Organism: Mus musculus
Source: RegNetwork

Targets (7):
Trim24, Tal1, Spi1, Pou5f1, Smad4, Tfcp2l1, Trim28

Regulator: Trim33 (tripartite motif-containing 33)
